# regulation of epidermal growth factor receptor signaling pathway (GO:0042058)

Organism: Caenorhabditis elegans
Source: WormEnrichr library GO Biological Process GeneRIF Predicted zscore
Set type: genes predicted for the term from their co-expression with genes already linked to it

Genes (200):
chts-1, nsy-1, frm-2, unc-83, sax-3, rgl-1, ceh-6, ptp-3, ddr-1, F26F12.3, ddr-2, ebax-1, apb-1, unc-6, W06H8.6, jph-1, C16H3.3, pptr-1, F07C6.4, lin-17, sma-9, pat-9, pros-1, scd-1, alg-1,
elt-3, C11E4.6, C06B8.7, myrf-2, inx-5, jmjd-3.1, F14B4.1, blmp-1, F43B10.1, daf-19, C17H11.6, lam-1, dpy-27, ced-11, pqn-41, B0198.3, ceh-27, F57G12.1, unc-112, Y64G10A.7, dnbp-1, lam-2, egl-27, ncx-3, Y75B8A.6,
lron-11, sup-37, cst-1, igcm-1, tlp-1, lit-1, F53B3.5, lin-10, efn-2, egl-19, fln-2, gei-8, chd-7, M03D4.4, K09F5.6, lgl-1, apl-1, tmc-2, osg-1, jac-1, ham-2, mec-8, bam-2, ttx-1, let-19,
tol-1, mig-15, C05A9.2, sor-1, zfh-2, somi-1, rho-1, smp-1, dep-1, atf-6, ina-1, arrd-25, igcm-3, egl-30, ptrn-1, flcn-1, nlr-1, grdn-1, egl-44, R148.5, unc-5, cdh-1, kal-1, cdh-3, madd-2,
unc-73, cnt-2, dgn-1, attf-4, bed-2, afd-1, unc-44, din-1, pha-4, lam-3, unc-33, tag-278, R04E5.8, nhr-25, crb-1, bicd-1, F39C12.1, zoo-1, sma-1, shn-1, cdh-9, spc-1, set-19, K10C3.4, ptp-1,
mig-6, mig-10, sup-26, lrch-1, zfp-1, F57A8.1, mig-38, vab-10, rsf-1, epi-1, dpy-21, dex-1, miz-1, dlg-1, hbl-1, hlh-30, wdfy-3, lin-59, asd-2, pac-1, cbp-1, hlb-1, gei-4, cwn-2, syg-2,
magu-2, F10G8.8, Y39G10AR.11, ttyh-1, W03G11.4, syg-1, ajm-1, F46H5.4, ceh-20, C02B10.3, rpm-1, frm-7, hmr-1, unc-53, dip-2, sdn-1, T09B4.5, chd-3, plx-2, sup-12, syd-2, frm-5.1, toca-1, sym-1, F11D5.1,
pqn-80, let-526, apa-2, zag-1, tln-1, dsh-1, fasn-1, ldb-1, R03H10.2, lrp-2, unc-70, hpk-1, rig-1, dpy-22, F33G12.6, wrk-1, vab-3, ncam-1, C06E7.4, magi-1, F52G3.1, Y67D8C.9, set-16, gogo-1, dys-1
